# GOBP_POSITIVE_REGULATION_OF_MITOCHONDRIAL_OUTER_MEMBRANE_PERMEABILIZATION_INVOLVED_IN_APOPTOTIC_SIGNALING_PATHWAY

Organism: Homo sapiens
Source: MSigDB 2026.2.Hs, GO biological process

positive regulation of mitochondrial outer membrane permeabilization involved in apoptotic signaling pathway

Members (8):
BOK, HIP1R, LRRK2, GSK3A, ZNF205, BAK1, GSK3B, SIVA1

Exact source: GO:1901030
